Evans syndrome
Homo sapiens, DisGeNET, all sources

UMLS: C0272126
Class: Disease or Syndrome

Score 0.3 or more (2):
- TPP2 (tripeptidyl peptidase 2)
- ADA2 (adenosine deaminase 2)

Score below 0.1, mostly text-mined (11):
LRBA APOH MS4A1 IL2RA IL10 ISG20 TGFB1 TNFRSF13B KRT20 HT MIR150
